GO term: transaminase activity
Species: Caenorhabditis elegans
Database: Gene Ontology annotations
Description: Catalysis of the transfer of an amino group to an acceptor, usually a 2-oxo acid.
Identifier: GO:0008483
Synonyms: aminotransferase activity
Parent terms: is a transferase activity, transferring nitrogenous groups
Child terms with annotated genes: L-ornithine transaminase activity (1); O-phospho-L-serine:2-oxoglutarate transaminase activity (1); L-kynurenine:2-oxoglutarate transaminase activity (2); 4-aminobutyrate:2-oxoglutarate transaminase activity (1); (S)-3-amino-2-methylpropionate:2-oxoglutarate transaminase activity (1); (R)-3-amino-2-methylpropionate:pyruvate transaminase activity (1); amino acid transaminase activity (12)
Aspect: molecular function
Evidence codes: IBA biological aspect of ancestor; IEA electronic annotation

Genes annotated directly (1):
- T04F3.1 (Aminotransferase class I/classII large domain-containing protein): enables, IBA

Genes annotated directly: enables, IEA (5):
- C32F10.8 (alanine transaminase)
- got-2.1 (Aspartate aminotransferase)
- tatn-1 (Tyrosine aminotransferase)
- got-2.2 (Aspartate aminotransferase)
- got-1.2 (Aspartate aminotransferase, cytoplasmic)

Further genes annotated to more specific terms (12):
- agxt-1 (Alanine--glyoxylate aminotransferase)
- gfat-2 (glutamine--fructose-6-phosphate transaminase (isomerizing))
- gta-1 (putative 4-aminobutyrate aminotransferase, mitochondrial)
- Y44A6D.5 (Branched-chain-amino-acid aminotransferase)
- F26H9.5 (putative phosphoserine aminotransferase)
- oatr-1 (putative ornithine aminotransferase, mitochondrial)
- bcat-1 (Branched-chain-amino-acid aminotransferase, cytosolic)
- cisd-1 (CDGSH iron-sulfur domain-containing protein 2 homologue;Iron-binding zinc finger CDGSH type domain-containing protein)
- nkat-3 (Aminotransferase class I/classII large domain-containing protein)
- T09B4.8 (Alanine--glyoxylate aminotransferase 2, mitochondrial)
- gfat-1 (glutamine--fructose-6-phosphate transaminase (isomerizing))
- nkat-1 (Aminotransferase class I/classII large domain-containing protein)
